hsa-miR-4668-3p
Homo sapiens, Harmonizome dataset TargetScan Predicted Nonconserved microRNA Targets

Link: http://www.targetscan.org/cgi-bin/targetscan/vert_70/targetscan.cgi?mirg=hsa-miR-4668-3p
Set type: microRNA
Association: target gene-microRNA associations predicted using nonconserved miRNA seed sequences
Measurement: association by computational motif search

Genes (764):
FBXO42, F2RL1, TMEM41B, DNMT1, KIAA1328, PWP1, DCDC2, LRCH2, KLHL4, ERCC6, ADGRA3, TFPI2, DEUP1, TRIM5, RIMKLB, SH3BP2, POPDC1, FAM91A1, EFHB, HINT3, CPED1, ZNF280D, ANKMY2, RPS6KB1, S100PBP,
SHISA9, GOLGA1, BBS7, SGK1, NPHP3, SLC6A2, SEM1, RANBP2, NOTCH1, IMPG2, UBE2Q2, TARBP1, TRDMT1, COL25A1, CWF19L2, ESD, NEUROD1, AK9, EXOSC9, LRP5, OSTF1, LRRC34, DMRTC2, CD2AP, PHACTR1,
SELENOT, JADE3, CCDC39, HLTF, SMURF1, ZSCAN2, LUZP6, NUP160, SPATS2L, MITD1, ABCC5, UBR2, G2E3, MAPK6, CYP20A1, ST8SIA3, ZBTB1, PIN4, RFTN2, GLYATL1, C1D, RANBP3L, FBXO8, TKTL2, AOPEP,
NDUFB5, HACD4, HS3ST5, PRKAB2, RBFOX1, SLC16A6, CHD9, CEP63, EPS15, CRISP3, TUT7, IFT25, ABCE1, TMEM43, FYB1, ADAM12, LINC02872, RNF170, LIFR, PPP1CB, NARS2, IRF6, CDCA4, SLC35F4, MYOT,
MYB, PCDH7, NOTCH2, CEP97, SHISA2, COL13A1, KATNBL1, C5orf22, AFM, P4HA3, KATNAL2, FBXO3, PLEKHM3, IL17RA, CMAS, CNTN5, DBF4, TTLL2, ADRA2A, BRAF, NEUROD4, MMADHC, RCN2, ARL10, TOMM22,
STX12, FNDC3B, STK38, TCEAL8, CAND1, SLC39A14, CEP83, C15orf32, FOXJ3, DSTN, NADK, PDLIM5, COPS3, NXPE3, NEDD1, SNX29, SPOCK3, PRKCE, HCK, NIPSNAP3B, SPRTN, MMS22L, PANX1, SLC19A4P, BBS9,
CDS2, TAC3, NAPEPLD, NGLY1, EXOC6, PDCL3, TM9SF4, RNF13, RIC8B, GJA9, USP47, MAGEF1, ARHGAP42, C2CD5, CPS1, SAXO2, ZC3HAV1, ZIC2, VPS36, MBD2, ABCD4, MIS18A, OPRM1, FGF18, ODAD4,
SPRY2, MT1F, PDCD2, CCDC89, PIGM, PIGN, CEP41, DYRK2, SEMA4F, EIF4ENIF1, MT1X, COIL, UBE3B, BCL10, AMOTL1, GATA5, PPIG, PTPRD, MKLN1, SERPINB11, MRPL57, TNC, FKTN, HSPD1, LNX2,
DAW1, GTF2E2, CCRL2, PLXDC1, LAP3, PRTFDC1, SLC39A8, COQ2, TMEM132B, RFPL4B, COL15A1, POU2AF1, STRIP2, RAB31, SRSF10, TLL1, KIAA0825, MAFK, PRKAG2, PPFIBP1, NIP7, TMX4, GPX8, ACVR1C, PRRC1,
CDV3, GABARAPL1, MYSM1, AP1AR, STEAP2, ZCCHC3, NFE2L3, BIRC2, HSPA9, TMEM196, PUS7L, HTR3D, SPDYE6, PCLO, ACAD8, ANOS1, CFLAR, TLCD3A, SRP19, NAA16, TRUB1, TBC1D15, HHIP, CHST15, EXD2,
RBM24, PLCL2, WDHD1, P2RY14, KERA, MTPN, PRR34, UHRF2, IER3IP1, DNAI4, PTGES3, QSOX2, LMBRD2, FOSL2, PAPSS1, ATP12A, TMEM213, FZD1, CBLN4, S1PR2, RUFY2, RGS1, NAP1L5, GCFC2, POFUT4,
DGKZ, TOMM20, IRAK3, PLA2G4D, TCAIM, ALKBH8, AKAP12, ATAD2, EIF5B, BLOC1S4, DAPP1, THAP2, QRFPR, WDR47, EHBP1, TFB1M, NAF1, PLA2R1, ZNF134, ATRNL1, WSB1, PNP, C12orf76, SOX5, ST13,
SARAF, RNF213, RTN3, PURA, SLC2A3, MT1H, CXCL13, TFDP3, CMPK2, GALNT3, MT1E, ADGRG6, PHF12, SPIN4, SPIC, ZNF319, KCNC1, KCNA4, TAPBP, RNFT2, PIWIL1, ANKIB1, NEIL2, F8A1, CNGB1,
SLC7A11, ROBO2, RNMT, ASXL3, LIMK2, API5, ASPHD2, GNAI1, DNAJC6, CDCA5, PTBP3, ZNF326, INSIG1, RECK, CCP110, HERC4, CYRIB, MGAT4A, MORC3, COX15, PBX2, CIAPIN1, DAZL, FOCAD, TMEM254,
BOD1L1, LMAN1, PPM1E, SGPP1, METTL14, DPAGT1, OTUB2, DCUN1D1, TAF12, SLC35G1, GFOD1, RCHY1, DDX18, ATXN10, IQCH, DARS2, B4GALT1, FBXO4, POTEC, MT1M, MYCT1, UCHL5, SHLD2, ZNF678, TRIM4,
PKHD1, FLG2, CFHR5, ZNF142, MT1B, SUZ12, NEB, MCM9, PKP2, GAB3, IQCK, PPEF2, RFX3, TOMM70, CASP8AP2, TSC22D3, SFTPB, HOXB13, RAD1, SEC23IP, C6orf62, FAN1, MIER3, CDC42SE2, SNAPC1,
MT2A, PCDHB4, ZNF786, SKIDA1, DNAJB9, GKAP1, CEP57, PLCD1, EOGT, NCOA3, ZNF766, ARGFX, LIN28B, SLC19A3, DHRS2, RBM41, SLC11A2, CENPN, CHDH, SMU1, G3BP1, FOXD1, MT1G, STK39, LEKR1,
MBD1, CCER1, HMGCR, SLC15A4, ANAPC16, NNT, RUFY3, DNAJB6, RBM46, SERBP1, PDGFC, RAB39A, GLYAT, ASTN1, ATP8A1, ACE2, MTREX, METTL9, ZBTB8B, TDG, TARBP2, DISC1, ATG12, SLC49A4, DPH1,
ITM2B, DNAJC25, MZT1, HOXD8, SOCS4, PAFAH1B1, SAP30, CXADR, MRPS11, SVIP, CEP72, REEP3, TAB2, RAB20, RIT2, PAK5, ATP7A, FOXL1, DDX43, MBTD1, RDX, MARCKS, SREK1IP1, SEC24A, TDRKH,
CTTNBP2NL, ATP10B, CXCL8, LPAR4, PIAS2, EGFR, TDO2, CLEC12A, SELENOP, OVCA2, FASN, TMEM26, PPIL2, PTPN21, TDP1, PLEKHG4B, CDKL2, C15orf61, COL4A4, LEPROTL1, TMEM183A, RBM25, FAM204A, BCCIP, SUGCT,
EPAS1, USB1, GOLGA4, RBMX2, TPBG, STPG1, CALCR, ZYG11B, GOLGA5, LOX, HORMAD2, TPMT, NBEAL1, LAPTM4B, TMEM127, HFM1, MSTN, SLC10A7, ZNF761, BLOC1S2, BRD4, FEM1A, RIOK3, UBE2L3, SAYSD1,
GRM7, ECHDC1, ABHD18, PLS3, PTPN2, XIAP, GALR1, HLA-DPA1, ZZEF1, COL5A2, SLC43A2, MRC1, DDX28, NME7, PIK3R4, ETV5, FLT1, PARP14, FAM81A, COL6A6, TRAF6, CLDND1, SECISBP2L, GPR180, SLC4A4,
JMJD8, DSC3, ATAD2B, GNA13, GDE1, AKAP6, TEK, ATG2B, VSX1, GMNN, CFAP91, GRIA3, TRAK1, MAF, SMOX, TRADD, ADGRL3, PLEKHG7, ESYT3, GHR, SRPK2, AIG1, SLC30A6, TFDP1, RAB9A,
TIMM50, ELAPOR2, FAM13C, ITGAV, NREP, ZNF75A, NSL1, C19orf12, SPAST, WRNIP1, SLC25A20, DENR, BAHCC1, TBC1D24, AP1S3, CADM2, SCYL2, RBMS2, TVP23C, ACBD3, EEF1AKMT3, CEP85L, USP38, ZFP36L1, CLIP4,
ENY2, FAM110B, SFT2D3, TSPYL1, LYSMD3, SLC66A3, TRIM22, TCF4, ZNF682, DAD1, POT1, CYP51A1, DMRT2, ANKRD7, DPP4, ANKRD1, SLC30A10, MRS2, ARHGEF35, BCL9, RPF1, CCDC34, ZNF695, TRPV3, ZNF143,
HNRNPC, KLF12, MACF1, ZNF425, LARP4, ZSCAN12, JAK2, BRWD3, LYRM2, TRMO, WASHC4, PDE3A, ANP32B, MED28, ZNF629, DDX46, ALOX15, MSI1, PLEKHF2, B3GLCT, DDIT4L, ADAM9, B3GNT5, RRP1B, RALGPS1,
HOOK3, AQP9, RNF7, SH3BGRL2, ICOS, STK3, OGA, SPRY1, LPL, ANGPTL5, ZNF792, WDR26, UBIAD1, TRIM8, TMEM87A, MYNN, FGD4, DCBLD2, ARL6IP1, HYAL2, PRMT6, CCDC134, TTI2, DSEL, NUP35,
COMMD2, SLC30A1, ZNF211, MED19, TMED5, SPCS2, SLC7A6, ZNF414, TMEM100, RIPOR2, IGSF9B, TIMM8A, ETS2, NHLRC1, GBP1, ATM, YAP1, WDPCP, CNOT6, SNU13, HELZ, ZNF80, TMOD3, VCF1, FBXO33,
ADPGK, PROK1, STBD1, PRPS2, ZFY, ARHGEF26, SIX1, PFKFB2, AGO2, PHF6, CCDC90B, SYNJ2BP, ZFX, TGFBR1, EIF5, ETNK1, PPM1D, USP51, GYS2, AKAP7, MCF2L, RPS6KA1, DCPH1, CRISP2, FRMD4B,
GPR156, MED23, HOXA13, THAP4, CAMKK2, KCNJ16, SATB2, RBL2, OGT, SHCBP1, ZNF765, ZNF586, B4GALNT3, HERC3, KLRF1, TIFA, EPHA3, RAD50, LIPG, EPM2A, MAU2, RABGAP1, TRIM24, GALC, HEATR5A,
ORAI1, SPDL1, RASGRF1, NOL10, REP15, TARDBP, GPM6B, ALDH7A1, SGMS1, LRRN4CL, USP54, TNPO3, PHLDA1, OST4
